Organism: Mus musculus
Source: miEAA, GO Annotations indirect mature

microRNAs (49):
mmu-miR-1187 mmu-miR-1188-5p mmu-miR-1194 mmu-miR-1198-5p mmu-miR-124-3p mmu-miR-1839-5p mmu-miR-199a-3p mmu-miR-199b-3p mmu-miR-24-3p mmu-miR-297a-5p mmu-miR-297b-3p mmu-miR-297b-5p mmu-miR-297c-5p mmu-miR-298-5p mmu-miR-3102-5p mmu-miR-3106-5p mmu-miR-3108-5p mmu-miR-323-5p mmu-miR-340-5p mmu-miR-3471 mmu-miR-376c-3p mmu-miR-451a mmu-miR-466a-3p mmu-miR-466a-5p mmu-miR-466d-3p
mmu-miR-466d-5p mmu-miR-466e-3p mmu-miR-466e-5p mmu-miR-466f mmu-miR-466f-5p mmu-miR-466i-5p mmu-miR-466k mmu-miR-466l-5p mmu-miR-466n-3p mmu-miR-466p-5p mmu-miR-466q mmu-miR-467g mmu-miR-493-3p mmu-miR-511-3p mmu-miR-546 mmu-miR-590-3p mmu-miR-666-3p mmu-miR-669f-3p mmu-miR-669m-3p mmu-miR-709 mmu-miR-713 mmu-miR-7b-5p mmu-miR-876-5p mmu-miR-9-5p

microRNA set: oligosaccharide catabolic process (GO:0009313)
